Enlarged Stomach MP:0003883
Mus musculus, Enrichr library MGI Mammalian Phenotype Level 4 2024

Set type: genes associated with a phenotype
Resource: http://www.informatics.jax.org/

Genes (20):
Agpat2 Agr2 Amelx Atp4a Clec7a Hrh2 Fgf20 Gucy1b1 Il6st Kcne2 Kcnq1 Mcoln1 Mmp2 Nos1 Pdcd6ip Spred2 Sst Stk11 Tspan32 Xaf1
